Streptococcus Topoisomerase IV A (Stre-coc parC)
Therapeutic Target Database, clinical trial target

Gene: Stre-coc parC
Synonyms: parC of Streptococcus pneumoniae serotype 4; DNA topoisomerase IV of Streptococcus pneumoniae serotype 4
Class: Topoisomerase GyrA ParC
EC number: EC 5.6.2.3
Function: Topoisomerase IV is essential for chromosome segregation. It relaxes supercoiled DNA. Performs the decatenation events required during the replication of a circular DNA molecule.

Drugs by highest clinical status
Phase 3: Cetraxal Otic (modulator)
Investigative: Premafloxacin (inhibitor); Pumiliotoxin 251D (inhibitor)
